# adenylate cyclase-inhibiting serotonin receptor signaling pathway

Organism: Caenorhabditis elegans
Source: Gene Ontology annotations
Aspect: biological process
Evidence codes: IBA biological aspect of ancestor

An adenylate cyclase-inhibiting G protein-coupled receptor signaling pathway initiated by serotonin binding to its receptor, and ending with the regulation of a downstream cellular process.

Genes annotated directly (2):
- dop-4 (Dopamine receptor 4): involved in, IBA
- octr-1 (G-protein coupled receptors family 1 profile domain-containing protein): involved in, IBA

Identifier: GO:0007198
Synonyms: serotonin receptor, adenylate cyclase inhibiting pathway
Parent terms: is a adenylate cyclase-inhibiting G protein-coupled receptor signaling pathway; is a G protein-coupled serotonin receptor signaling pathway
